negative regulation of immunoglobulin production (GO:0002638)
Mus musculus, miEAA, GO Annotations mature

microRNAs (1):
mmu-miR-487b-3p
